# Reduced urine tetrahydrocortisol plus 5-alpha-THF to tetrahydrocortisone ratio

Organism: Homo sapiens
Source: Human Phenotype Ontology gene annotations

Abnormally low ratio of tetrahydrocortisol (THF) plus 5-alpha-THF to tetrahydrocortisone (THE).

Genes with this phenotype in their diseases (1):
- HSD11B1 (hydroxysteroid 11-beta dehydrogenase 1): cortisone reductase deficiency 2 (OMIM:614662, 2/2)

Identifier: HP:6001080
Parent terms: is a Abnormal urine steroid level
